Organism: Xenopus laevis
Source: Xenbase phenotype annotations

Genes whose perturbation gives this phenotype (1):
- fgfr1.L (fibroblast growth factor receptor 1 L homeolog): mRNA injection PMID:22988910

Phenotype: decreased size of the liver primordium
An abnormal reduction in the size of the liver primordium.
Identifier: XPO:0128699
Synonyms: abnormally small liver primordium
